# negative regulation of neuroinflammatory response

Organism: Xenopus tropicalis
Source: Gene Ontology annotations
Aspect: biological process
Evidence codes: IBA biological aspect of ancestor

Any process that stops, prevents or reduces the frequency, rate or extent of neuroinflammatory response.

Genes annotated directly: involved in, IBA (5):
- LOC105946696
- LOC108645831
- LOC116408571
- LOC116408943
- LOC116408944

Further genes annotated to more specific terms (1):
cst7

Identifier: GO:0150079
Parent terms: is a negative regulation of inflammatory response; is a regulation of neuroinflammatory response
Regulates: negatively regulates neuroinflammatory response
Child terms with annotated genes: negative regulation of microglial cell activation (1)
